DGIdb Drug Targets 2026
Organism: Homo sapiens
Source: Harmonizome
Sets of proteins targeted by drugs by data aggregation

## BRL 37344
Genes: ADRB3, ADRB1, ADRB2

## DISULFOTON
An organic thiophosphate that is the diethyl ester of S-[2-(ethylsulfanyl)ethyl] dihydrogen phosphorodithioate. (Chemical Entities of Biological Interest Ontology, CHEBI_38661)
Genes: ALDH1A1

## AZ628
Genes: BRAF, NRAS, YES1

## RUSERONTINIB
Genes: ABL1, FLT3, EGFR

## CGP12177
Genes: ADRB3, ADRB1, ADRB2, EHMT2

## GADOFOSVESET TRISODIUM
Genes: ALB

## APG-2449
Genes: EML4, ALK

## PSALMOTOXIN 1
Genes: ASIC1

## ML233
Genes: APLNR

## HALOBETASOL PROPIONATE
Genes: NR3C1, AR

## SPARFLOXACIN
Genes: CCL18, AR

## BETA-CARBOLINE
Genes: IDO1, IKBKB, PIM1, AURKA

## PRE-084
Genes: SIGMAR1, CYP3A4

## GR79236
Genes: ADORA2A

## TOFA
Genes: ACACA, ACACB

## TAK-733
Genes: MAP2K1, MAP2K2, BRAF, NRAS, PIK3CA

## RILOPIROX
Genes: ALOX5

## LIXIVAPTAN
Genes: HDC, AVPR2

## JR14A
Genes: C3AR1

## BENOXAPROFEN
A monocarboxylic acid that is propionic acid substituted at position 2 by a 2-(4-chlorophenyl)-1,3-benzoxazol-5-yl group. It was used as a non-steroidal anti-inflammatory drug until 1982 when it was withdrawn from the market due to adverse side-effects including liver necrosis, photosensitivity, and carcinogenicity in animals. (Chemical Entities of Biological Interest Ontology, CHEBI_76114)
Genes: ALOX12

## OSU-03012
Genes: PDK1, PDPK1

## PACAP-27
Genes: ADCYAP1R1, VIPR2, VIPR1

## OXYPHENISATIN
Genes: AR

## VEPALIMOMAB
Genes: AOC3

## FLUSILAZOLE
A organosilicon compound that is dimethylsilane in which the hydrogens attached to the silicon are replaced by p-fluorophenyl groups and a hydrogen attached to one of the methyl groups is replaced by a 1H-1,2,4-triazol-1-yl group. It is a broad-sepctrum fungicide used to protect a variety of crops. (Chemical Entities of Biological Interest Ontology, CHEBI_81922)
Genes: NR1H4, AR

## MK-0773
Genes: AR

## DYDROGESTERONE
Genes: PGR, NFE2L2, AR

## DICHLORPHENAMIDE
Genes: CA4, CA1, CA12, CA2

## MIBOLERONE
An androgen that is nalandrone carrying two methyl substituents at positions 7alpha and 17. (Chemical Entities of Biological Interest Ontology, CHEBI_34849)
Genes: AR

## PHENYLPROPANOLAMINE POLISTIREX
Genes: ADRA1A, SLC6A2

